trachea mesenchyme
Mus musculus, Alliance of Genome Resources curated wild-type expression

Identifier: EMAPA:16854
Parent terms: is a respiratory system mesenchyme; part of trachea
Child terms with annotated genes: carina trachea mesenchyme (4)
Aspect: anatomical structure

Genes expressed here (74):
- Aldh1a2 (aldehyde dehydrogenase family 1, subfamily A2): (TS16, RNA in situ) PMID:10862743
- Fgfr1 (fibroblast growth factor receptor 1): (TS24, RNA in situ) PMID:1315677; (TS17, RNA in situ) PMID:1315677; 1 more
- Spry2 (sprouty RTK signaling antagonist 2): (TS16, RNA in situ) PMID:11287183
- Sfi1 (Sfi1 homolog, spindle assembly associated (yeast)): (TS23, RNA in situ) PMID:21267068
- Tgfb1 (transforming growth factor, beta 1): (TS23, immunohistochemistry) PMID:3320058
- Ano6 (anoctamin 6): (TS24, RNA in situ) PMID:18729231
- Tbx4 (T-box 4): (TS19, RNA in situ) PMID:12508227
- Col1a1 (collagen, type I, alpha 1): (TS22, RNA in situ) PMID:8785585
- Mdk (midkine): (TS20, immunohistochemistry) PMID:7867507
- Fgf7 (fibroblast growth factor 7): (TS22, RNA in situ) PMID:7655084; (TS24, RNA in situ) PMID:7655084
- Fn1 (fibronectin 1): (TS20, immunohistochemistry) PMID:8937746
- Acta2 (actin alpha 2, smooth muscle, aorta): (TS19, immunohistochemistry) PMID:9636077; (TS19, immunohistochemistry) PMID:26093309; 8 more
- Boc (BOC cell adhesion associated, oncogene regulated): (TS23, RNA in situ) PMID:11891987; (TS21, RNA in situ) PMID:11891987; 1 more
- Col2a1 (collagen, type II, alpha 1): (TS19, RNA in situ) PMID:20034104; (TS21, RNA in situ) PMID:20034104; 4 more
- Sall1 (spalt like transcription factor 1): (TS20, RNA in situ) PMID:11404093
- Hoxa4 (homeobox A4): (TS20, RNA in situ) PMID:2576648
- Axin2 (axin 2): (TS21, RNA in situ) PMID:29428562; (TS22, knock-in reporter) PMID:26093309; 2 more
- Nr2f2 (nuclear receptor subfamily 2, group F, member 2): (TS19, RNA in situ) PMID:10862743
- Hoxa2 (homeobox A2): (TS21, RNA in situ) PMID:22711520; (TS19, RNA in situ) PMID:22711520
- Ctnnb1 (catenin beta 1): (TS24, immunohistochemistry) PMID:29428562
- Sox9 (SRY (sex determining region Y)-box 9): (TS24, immunohistochemistry) PMID:29428562; (TS26, immunohistochemistry) PMID:26093309; 18 more
- Hoxb4 (homeobox B4): (TS19, RNA in situ) PMID:8703472; (TS17, RNA in situ) PMID:8703472
- Nog (noggin): (TS19, immunohistochemistry) PMID:20034104; (TS19, RNA in situ) PMID:10457010
- Bmp4 (bone morphogenetic protein 4): (TS19, immunohistochemistry) PMID:20034104; (TS19, knock-in reporter) PMID:10457010; 4 more
- Mfap4 (microfibrillar-associated protein 4): (TS19, RNA in situ) PMID:15328023
- Rarb (retinoic acid receptor, beta): (TS20, RNA in situ) PMID:1966045
- Hoxa5 (homeobox A5): (TS20, RNA in situ) PMID:9603431; (TS20, RNA in situ) PMID:12815622; 9 more
- Msx2 (msh homeobox 2): (TS21, RNA in situ) PMID:26093309
- Ptn (pleiotrophin): (TS19, RNA in situ) PMID:15328023
- Myh11 (myosin, heavy polypeptide 11, smooth muscle): (TS21, RNA in situ) PMID:29428562
- Tcf21 (transcription factor 21): (TS19, RNA in situ) PMID:9545521; (TS20, RNA in situ) PMID:9733105
- Wwp2 (WW domain containing E3 ubiquitin protein ligase 2): (TS19, RNA in situ) PMID:15328023; (TS21, RNA in situ) PMID:15328023
- Wls (wntless WNT ligand secretion mediator): (TS21, RNA in situ) PMID:26093309
- Ptch1 (patched 1): (TS19, knock-in reporter) PMID:28939119
- Tgfb3 (transforming growth factor, beta 3): (TS22, RNA in situ) PMID:1707784; (TS23, RNA in situ) PMID:1723948; 1 more
- Pkdcc (protein kinase domain containing, cytoplasmic): (TS21, knock-in reporter) PMID:19465597
- Ltbp1 (latent transforming growth factor beta binding protein 1): (TS21, immunohistochemistry) PMID:9931372
- Wnt2 (WNT family member 2): (TS21, RNA in situ) PMID:26093309
- Ppp1ca (protein phosphatase 1 catalytic subunit alpha): (TS18, immunohistochemistry) PMID:15042703; (TS24, immunohistochemistry) PMID:15042703; 4 more
- Isl1 (ISL1 transcription factor, LIM/homeodomain): (TS21, knock-in reporter) PMID:23906961; (TS19, knock-in reporter) PMID:23906961
- Lrrc7 (leucine rich repeat containing 7): (TS21, RNA in situ) PMID:29428562
- Rarg (retinoic acid receptor, gamma): (TS20, RNA in situ) PMID:1966045; (TS17, RNA in situ) PMID:10842077; 1 more
- Tbx5 (T-box 5): (TS19, RNA in situ) PMID:11520674
- Cdon (cell adhesion associated, oncogene regulated): (TS23, RNA in situ) PMID:10974670
- Fgf10 (fibroblast growth factor 10): (TS24, RNA in situ) PMID:9740653; (TS21, RNA in situ) PMID:28069589; 1 more
- Nkx6-1 (NK6 homeobox 1): (TS19, immunohistochemistry) PMID:10862150
- Foxf1 (forkhead box F1): (TS17, RNA in situ) PMID:11493558; (TS21, RNA in situ) PMID:9486531; 3 more
- Cyp26a1 (cytochrome P450, family 26, subfamily a, polypeptide 1): (TS22, RNA in situ) PMID:10862743
- Ano1 (anoctamin 1, calcium activated chloride channel): (TS20, RNA in situ) PMID:18585372; (TS24, RNA in situ) PMID:18585372; 3 more
- Itgb5 (integrin beta 5): (TS22, RNA in situ) PMID:11936189; (TS24, RNA in situ) PMID:11936189
- Irx1 (Iroquois homeobox 1): (TS19, RNA in situ) PMID:11520674
- Arnt2 (aryl hydrocarbon receptor nuclear translocator 2): (TS23, RNA in situ) PMID:12502753
- Arnt (aryl hydrocarbon receptor nuclear translocator): (TS25, RNA in situ) PMID:12502753
- Gli2 (GLI-Kruppel family member GLI2): (TS20, RNA in situ) PMID:9268579; (TS19, RNA in situ) PMID:9268579
- Wnt5a (WNT family member 5A): (TS21, RNA in situ) PMID:26093309; (TS21, RNA in situ) PMID:29428562; 1 more
- Gli1 (GLI-Kruppel family member GLI1): (TS19, RNA in situ) PMID:9268579; (TS20, RNA in situ) PMID:9268579
- Wnt2b (wingless-type MMTV integration siteWNT): (TS21, RNA in situ) PMID:26093309
- Hoxb3 (homeobox B3): (TS19, RNA in situ) PMID:8703472; (TS17, RNA in situ) PMID:8703472
- Notum (notum palmitoleoyl-protein carboxylesterase): (TS21, RNA in situ) PMID:29428562; (TS20, RNA in situ) PMID:29428562
- Tnfrsf19 (tumor necrosis factor receptor superfamily, member 19): (TS23, RNA in situ) PMID:21267068
- Bsg (basigin): (TS21, RNA in situ) PMID:9639355; (TS23, RNA in situ) PMID:9639355
- Lgi3 (leucine-rich repeat LGI family, member 3): (TS21, RNA in situ) PMID:29428562
- Tnc (tenascin C): (TS25, immunohistochemistry) PMID:8601035
- Pdgfrb (platelet derived growth factor receptor, beta polypeptide): (TS17, RNA in situ) PMID:8018985
- Inhba (inhibin beta-A): (TS20, RNA in situ) PMID:7821227; (TS21, RNA in situ) PMID:7821227
- Irx2 (Iroquois homeobox 2): (TS19, RNA in situ) PMID:11520674
- Sufu (SUFU negative regulator of hedgehog signaling): (TS23, RNA in situ) PMID:11557033
- Nfix (nuclear factor I/X): (TS19, RNA in situ) PMID:15328023
- Mia (MIA SH3 domain containing): (TS21, RNA in situ) PMID:18342301
- Hoxa3 (homeobox A3): (TS20, RNA in situ) PMID:12815622
- Tll1 (tolloid-like): (TS20, RNA in situ) PMID:10331975
- Cd55b (CD55 molecule, decay accelerating factor for complement B): (TS23, RNA in situ) PMID:21267068
- Sox4 (SRY (sex determining region Y)-box 4): (TS20, RNA in situ) PMID:9815146
- Rbp1 (retinol binding protein 1, cellular): (TS20, RNA in situ) PMID:1966045

Further genes annotated to more specific terms (2):
Edil3 Pdgfra
